Organism: Homo sapiens
Source: Enrichr library DisGeNET
Set type: genes associated with a disease
Resource: https://www.disgenet.org

Genes (16):
- NR1I2 (nuclear receptor subfamily 1 group I member 2)
- NOD2 (nucleotide binding oligomerization domain containing 2)
- RNF19A (ring finger protein 19A, RBR E3 ubiquitin protein ligase)
- IL1A (interleukin 1 alpha)
- NECTIN1 (nectin cell adhesion molecule 1)
- MAPK14 (mitogen-activated protein kinase 14)
- GRAP2 (GRB2 related adaptor protein 2)
- NOD1 (nucleotide binding oligomerization domain containing 1)
- MAPK1 (mitogen-activated protein kinase 1)
- NLRP3 (NLR family pyrin domain containing 3)
- AHSA1 (activator of HSP90 ATPase activity 1)
- POLDIP2 (DNA polymerase delta interacting protein 2)
- AIMP2 (aminoacyl tRNA synthetase complex interacting multifunctional protein 2)
- IL1B (interleukin 1 beta)
- ATP6AP2 (ATPase H+ transporting accessory protein 2)
- CRK (CRK proto-oncogene, adaptor protein)

Gene set: SYNOVITIS, GRANULOMATOUS, WITH UVEITIS AND CRANIAL NEUROPATHIES (disorder)
